Organism: Sus scrofa
Source: Gene Ontology annotations
Aspect: biological process
Evidence codes: IEA electronic annotation

Genes annotated directly (3):
- ABCA3 (ATP binding cassette subfamily A member 3): involved in, IEA
- PITPNM2 (phosphatidylinositol transfer protein membrane associated 2): involved in, IEA
- PRELID1 (PRELI domain containing 1): involved in, IEA

Further genes annotated to more specific terms (4):
APOA1, APOE, CDC50A, FASLG

GO term: positive regulation of phospholipid transport
Any process that activates or increases the frequency, rate or extent of phospholipid transport.
Identifier: GO:2001140
Parent terms: is a positive regulation of lipid transport; is a regulation of phospholipid transport
Regulates: positively regulates phospholipid transport
Child terms with annotated genes: positive regulation of phospholipid translocation (2); positive regulation of phospholipid efflux (3)
